MAFF (MAF bZIP transcription factor F)
Homo sapiens, ChEA3 tissue library, adipose

Content: genes co-expressed with the factor in samples of this tissue

Co-expressed genes (300):
DCUN1D3, SLC30A7, INTS6, PPM1N, CFAP157, MARVELD2, EFR3B, CYCSP35, GBP1P1, ELAVL3, CELF5, SLC60A2P1, KCNJ3, LANCL3, FGF18, RPGRIP1, CACNA1A, CTD-2062F14.2, FGF8, RNASEH2B, CDKL1, WNT3, BCDIN3D, STK31, AC091493.1,
RP11-43P5.1, ZNF280B, MIA2, CD47, PCDHB1, SPATA4, PPIL6, DPP6, ZNF66, GPR85, SLC25A48, GPATCH2, MIR1915HG, DCLRE1C, SDC3, STRIP2, CCR4, GPR35, BTBD9, RP4-569D19.5, PGBD4, LRRC37A, MS4A10, CDC42SE1, UBTFL9,
B3GAT2, C16orf54, SHISA2, MMACHC, SYCP3, TRIM72, GJD2, RP11-628J14.1, RAD51C, RPS3AP46, HNF1B, SLC26A4, PAK3, MYO15A, TTC39C, ZNF578, SPATA17, CD3G, EMX2, RSRC1, CPNE5, RAD52, PCNX2, HMGN1P14, SUZ12P1,
CNKSR2, SHOX, RP11-38O23.4, SAMD12, RP11-473P24.2, RPS2P45, ZNF527, SLX4IP, KCNMB4, ALG14, ZNF688, RP11-93O17.2, KIAA1210, FAM234B, ZNF284, MARVELD3, CELF4, LLNLF-187D8.1, MYO3B, DPF3, ZNF652, ZNF70, GRM3, COA6, ERCC4,
ZNF333, TIMM50, PRRT2, SERAC1, RP11-334E6.2, ZNF414, SCUBE1, MYOG, PPIAL4G, SULT1A1, SENP2, PARD6B, RIPPLY3, TIAL1, RP11-354K4.1, SYT12, SLITRK5, VRK3, ZBTB20, MIMS1, GDPGP1, GRIN2A, PTGIR, PDGFA, SHROOM1,
PCSK6, RP11-350G24.2, KXD1, HSPA1B, PCDHB9, RAB12, MTHFD2P1, NMD3, AFMID, RP11-480O10.2, SLC15A1, METTL2A, WDR36, TOX4, KCNMB1, ZSWIM1, MPZL3, MEMO1, PCDH17, NTNG1, ZNF268, PIGX, ZNF546, TRIM59, FAM76A,
TBC1D7, PITX1, ADRB1, CDH7, ARHGAP44, FAM110D, STAG2, ZNF100, RP11-113I24.1, RP11-217O12.1, ASB15, MIXL1, DNMT3A, ZNF836, ACVR2B, CCNI2, U2AF1L4, CNR2, CHST5, LRRC4C, CTD-2369P2.10, KBTBD7, CPEB1, CNNM2, HAUS5,
AC000367.1, RBM41, SLC41A2, SYT14, ANK3, GINS4, ZNG1E, MIR9-1HG, CTSLP2, RP5-994D16.11, ADH6, FBXO21, ARL4A, TNFRSF13C, KAT8, RBM23, BROX, AC073055.2, GABBR2, VDAC1P8, ANKS1B, SFI1, RAD54L2, SRSF6, HACE1,
RIC3, ETFBKMT, SKIDA1, MS4A2, ADNP, KAT7, OSBPL6, ARID3A, FAM110B, B4GALT1, RND2, MON1B, SRCIN1, RUNX3, MRPS23, DNASE1, TBR1, GPR157, HEPACAM, CDIN1, MOGAT3, EGLN3, RP11-423E7.1, AMER3, PRKN,
RP11-571F15.3, ZNF570, BMPR1B, ZNF286B, METTL9, KLLN, RP11-109N23.5, EFNA5, CCNL2P1, YBX2P1, CEP41, C10orf67, PRAMEF17, PHF5AP1, THRAP3P1, AC140076.1, CH507-42P11.1, RP4-673D20.6, DNAJC19P1, PIGR, SEC63P2, HMGN1P30, OR4F6, TUBBP2, RP11-525E9.1,
OR7E148P, ABC13-47656900H15.1, CBX1P2, UBE2V1P9, PTGES3P3, OR7E55P, RP11-159K7.1, AP000357.4, TBC1D3JP, BRD7P1, RP3-455H14.1, MTRF1LP2, RP11-375N9.2, WI2-89927D4.1, OR7E21P, SLC35G3, STK33P1, RP3-347M6.2, TRIM38, HTATSF1P1, LRRC69, Z69890.1, RP5-928E24.4, RP11-349G13.3, RPL6P2,
MKI67P1, RPL7P10, TAGLN2P1, RP11-179A10.2, KRTAP5-4, TNRC18P3, GCM1, RP11-356C4.6, RP11-603J24.7, EEF1A1P31, MDGA2, NUDT6, SLC13A1, NEUROD1, RP11-47F1.1, MIP, DR1, AANAT, RP11-567O18.1, MEIOSIN, RP11-451G4.2, NPFFR1, CENPUP2, AC138517.6, RBBP5
